ZMYM1 (Homo sapiens): relations recorded in curated interaction databases

ZMYM1 interacts with ABLIM1 (IntAct) [PMID 25852190]; APEX1 (BioGRID) [PMID 28986522]; ARHGEF26 (IntAct) [PMID 25852190]; AURKA (IntAct/BioGRID) [PMID 26496610]; CAMK2A (IntAct/BioGRID) [PMID 25852190, 32707033]; CBX3 (BioGRID) [PMID 34079125]; CD6 (BioGRID) [PMID 33961781]; CDH5 (IntAct/BioGRID) [PMID 28514442, 33961781]; CENPU (IntAct/BioGRID) [PMID 26496610]; CHMP4B (IntAct/BioGRID) [PMID 26496610]; CLSTN2 (BioGRID) [PMID 33961781]; COP1 (BioGRID) [PMID 37689310]; CTBP1 (IntAct) [PMID 35016035]; CTCF (IntAct/BioGRID) [PMID 34591612, 35271311]; CTRL (BioGRID) [PMID 33961781]; CUL3 (BioGRID) [PMID 35563538]; DCAF12 (BioGRID) [PMID 37689310]; DLG1 (IntAct) [PMID 25852190]; DTNB (IntAct) [PMID 25852190]; EEF2 (IntAct) [PMID 25852190]; ELP2 (BioGRID) [PMID 33961781]; ERP44 (IntAct/BioGRID) [PMID 28514442, 33961781]; ESR2 (BioGRID) [PMID 29509190]; FHL5 (IntAct/BioGRID) [PMID 26186194, 28514442, 33961781]; FNTA (BioGRID) [PMID 33961781].
ZMYM1 interacts with GAR1 (IntAct/BioGRID) [PMID 26496610]; GLI4 (BioGRID) [PMID 33961781]; GPR156 (IntAct/BioGRID) [PMID 28514442, 33961781]; GTF2IRD2B (BioGRID) [PMID 33961781]; HDAC6 (IntAct/BioGRID) [PMID 26496610]; HDGFL2 (BioGRID) [PMID 33961781]; HSP90AA1 (IntAct/BioGRID) [PMID 26496610]; JMJD6 (IntAct/BioGRID) [PMID 28514442, 33961781]; KIF2A (IntAct/BioGRID) [PMID 26496610]; KPNA1 (BioGRID) [PMID 33961781]; L1TD1 (IntAct/BioGRID) [PMID 26496610]; LIN7C (IntAct) [PMID 25852190]; LMO2 (IntAct/BioGRID) [PMID 28514442, 33961781]; LSM1 (BioGRID) [PMID 29395067, 33961781]; LZTS2 (IntAct/BioGRID) [PMID 28514442, 33961781]; MCC (BioGRID) [PMID 33961781]; MKNK2 (IntAct/BioGRID) [PMID 26496610]; MYC (BioGRID) [PMID 30415952]; NUP43 (BioGRID) [PMID 37689310]; PAGE1 (BioGRID) [PMID 33961781]; PIAS4 (BioGRID) [PMID 33961781]; PML (BioGRID) [PMID 34795231]; PRUNE2 (IntAct/BioGRID) [PMID 28514442]; PSG9 (IntAct/BioGRID) [PMID 26186194, 28514442, 33961781]; RASA2 (BioGRID) [PMID 33961781].
ZMYM1 interacts with RIGI (BioGRID) [PMID 32513696]; RNASEH2B (IntAct/BioGRID) [PMID 26496610]; RNF146 (IntAct) [PMID 21799911]; RNF4 (BioGRID) [PMID 29180619]; SALL2 (IntAct/BioGRID) [PMID 28514442, 33961781]; SKA1 (IntAct/BioGRID) [PMID 26496610]; SNRNP40 (BioGRID) [PMID 37689310]; SNTB2 (IntAct) [PMID 25852190]; STAU1 (BioGRID) [PMID 36232890]; TAPT1 (BioGRID) [PMID 26496610]; TERF2IP (BioGRID) [PMID 34079125]; TGS1 (IntAct/BioGRID) [PMID 26496610]; TIPARP (BioGRID) [PMID 35439318]; TMEM74 (BioGRID) [PMID 33961781]; TNFRSF1B (BioGRID) [PMID 33961781]; TRIM44 (IntAct/BioGRID) [PMID 28514442, 33961781]; TTLL7 (IntAct/BioGRID) [PMID 28514442, 33961781]; USP7 (IntAct/BioGRID) [PMID 35044719]; VAPA (IntAct/BioGRID) [PMID 26496610]; XAGE1A (IntAct/BioGRID) [PMID 28514442]; XAGE1B (IntAct/BioGRID) [PMID 28514442]; YY1 (IntAct/BioGRID) [PMID 35140242]; ZKSCAN8 (BioGRID) [PMID 33961781]; ZNF131 (BioGRID) [PMID 26841866]; ZNF232 (IntAct/BioGRID) [PMID 28514442, 33961781].
ZMYM1 interacts with ZNF460 (BioGRID) [PMID 33961781]; ZNF691 (BioGRID) [PMID 33961781].